Organism: Xenopus tropicalis
Source: Gene Ontology annotations
Aspect: cellular component
Evidence codes: IBA biological aspect of ancestor; IEA electronic annotation; ISS sequence or structural similarity

Genes annotated directly (6):
- mapkap1 (MAPK associated protein 1): part of, IEA; ISS; IBA
- mlst8 (MTOR associated protein, LST8 homolog): part of, IEA; IBA
- mtor (mechanistic target of rapamycin kinase): part of, IBA
- prr5 (proline rich 5): part of, IBA
- prr5l (proline rich 5 like): part of, IBA
- rictor (RPTOR independent companion of MTOR, complex 2): part of, IEA

GO term: TORC2 complex
A protein complex that contains at least TOR (target of rapamycin) and Rictor (rapamycin-insensitive companion of TOR), or orthologs of, in complex with other signaling components. Mediates the phosphorylation and activation of PKB (also called AKT). In Saccharomyces, the complex contains Avo1p, Avo2p, Tsc11p, Lst8p, Bit61p, Slm1p, Slm2p, and Tor2p.
Identifier: GO:0031932
Synonyms: rapamycin and nutrient-insensitive TOR complex; TOR complex 2; TORC 2 complex; TORC2
Parent terms: is a TOR complex
